familial progressive hyperpigmentation with or without hypopigmentation
Mus musculus, Alliance of Genome Resources disease annotations

A skin disease characterized by progressive, diffuse hyperpigmentation of variable intensity sometimes associated with cafe-au-lait macules and larger hypopigmented ash-leaf macules that has material basis in heterozygous mutation in the KITLG gene on chromosome 12q21.32.

Identifier: DOID:0111373
Synonyms: familial progressive hyperpigmentation; FPHH; melanosis universalis hereditaria; MUH
Parent terms: is a autosomal dominant disease; is a Hyperpigmentation
Evidence codes: IEA electronic annotation

Associated genes (1):
- Kitl (kit ligand): implicated via orthology, IEA based on KITLG (Hsa)
